# CACNA2D1

Organism: Homo sapiens
Source: miEAA, NPInter mature

microRNAs (45):
hsa-miR-362-3p, hsa-miR-144-3p, hsa-miR-509-3p, hsa-miR-1179, hsa-miR-625-3p, hsa-miR-150-3p, hsa-miR-367-3p, hsa-miR-329-3p, hsa-miR-611, hsa-miR-19b-1-5p, hsa-miR-4310, hsa-miR-92b-3p, hsa-miR-26a-2-3p, hsa-miR-3065-3p, hsa-miR-363-3p, hsa-miR-587, hsa-miR-19b-2-5p, hsa-miR-495-3p, hsa-miR-377-3p, hsa-miR-603, hsa-miR-3151-5p, hsa-miR-575, hsa-miR-1184, hsa-miR-32-3p, hsa-miR-3159,
hsa-miR-26b-3p, hsa-miR-4465, hsa-miR-92a-1-5p, hsa-miR-466, hsa-miR-1290, hsa-miR-1322, hsa-miR-19a-3p, hsa-miR-1224-3p, hsa-miR-3131, hsa-miR-1272, hsa-miR-376c-3p, hsa-miR-107, hsa-miR-1297, hsa-miR-25-3p, hsa-miR-877-3p, hsa-miR-3125, hsa-miR-1197, hsa-miR-194-3p, hsa-miR-103a-2-5p, hsa-miR-338-3p
